Organism: Mus musculus
Source: Gene Ontology annotations
Aspect: biological process
Further genes annotated only to more specific terms: 317
Evidence codes: IBA biological aspect of ancestor; IDA direct assay; IEA electronic annotation; IEP expression pattern; IMP mutant phenotype; ISO sequence orthology; ISS sequence or structural similarity; TAS traceable author statement

Genes annotated directly (15):
- Cbfb (core binding factor beta): acts upstream of or within, IMP (occurs in spleen) PMID:12434155
- Flt3 (FMS-like tyrosine kinase 3): acts upstream of or within, IDA PMID:12387740
- Flt3l (FMS-like tyrosine kinase 3 ligand): acts upstream of or within, IMP PMID:12387740
- Hells (helicase, lymphoid specific): acts upstream of or within, TAS (occurs in metanephros) PMID:11325543
- Ikzf1 (IKAROS family zinc finger 1): involved in, ISS; ISO
- Il2rg (interleukin 2 receptor, gamma chain): involved in, IBA
- Irf4 (interferon regulatory factor 4): involved in, IEA
- Irf8 (interferon regulatory factor 8): involved in, IEA
- Irf9 (interferon regulatory factor 9): involved in, IEA
- Ly6d: involved in, IEP PMID:19833765; IEA; IBA
- Prkdc (protein kinase, DNA activated, catalytic polypeptide): acts upstream of or within, IMP PMID:8133891
- Relb (Relb proto-oncogene, NFKB subunit): involved in, IEA; ISO
- Spi1 (Spi-1 proto-oncogene): acts upstream of or within, IDA PMID:11980719
- Tcf3 (transcription factor 3): acts upstream of or within, IMP (results in acquisition of features of lymphocyte) PMID:18958875
- Tox (thymocyte selection-associated high mobility group box): acts upstream of or within, IMP (occurs in group 3 innate lymphoid cell) PMID:20818394

GO term: lymphocyte differentiation
The process in which a relatively unspecialized precursor cell acquires specialized features of a lymphocyte. A lymphocyte is a leukocyte commonly found in the blood and lymph that has the characteristics of a large nucleus, a neutral staining cytoplasm, and prominent heterochromatin.
Identifier: GO:0030098
Synonyms: lymphocyte cell differentiation; lymphocytic blood cell differentiation
Parent terms: is a lymphocyte activation; is a mononuclear cell differentiation
Child terms with annotated genes: natural killer cell differentiation (23); B cell differentiation (141); T cell differentiation (216)
